adenosine-tetraphosphatase activity
Macaca mulatta, Gene Ontology annotations

Catalysis of the reaction: adenosine 5'-tetraphosphate + H2O = phosphate + ATP + H+.

Identifier: GO:0047624
Parent terms: is a pyrophosphatase activity
Aspect: molecular function
Evidence codes: IEA electronic annotation

Genes annotated directly (1):
- PRUNE1 (prune exopolyphosphatase 1): enables, IEA
